GO term: ribonucleoprotein complex localization
Species: Mus musculus
Database: Gene Ontology annotations
Description: Any process in which a ribonucleoprotein complex is transported to, or maintained in, a specific location within a cell.
Identifier: GO:0071166
Synonyms: cellular ribonucleoprotein complex localization; establishment and maintenance of ribonucleoprotein complex localization; ribonucleoprotein complex localisation; RNP localization
Parent terms: is a cellular localization
Aspect: biological process
Evidence codes: IEA electronic annotation; ISO sequence orthology

Genes annotated directly (1):
- Prpf31 (pre-mRNA processing factor 31): involved in, IEA; ISO
